Organism: Mus musculus
Source: Enrichr library Allen Brain Atlas
Set type: genes expressed above or below the brain average in a brain structure
Resource: http://www.brain-map.org/

Up-regulated or higher (301):
Vegfd, Slc16a9, Sag, Copb2, Rtn4ip1, Paqr4, Nsrp1, Mkrn3, Rpe65, Klhdc10, Cldn22, C12ORF65, Hpf1, Hmga1, Insl6, Unc5b, Abra, Tsc1, Pgghg, Prodh2, Oasl2, Gpt2, Chpf, Clec4n, Map3k8,
Fanca, Klhl29, Chchd1, Plch1, Casp9, Col2a1, Fam81b, Rab33b, Cdr2l, Tbxas1, Rnf128, Slbp, Hoxc5, Bcl2, Or56a3, Zfp423, Ddx47, Sun3, Pcdhb16, Lat, Fibin, Lgr4, Crebl2, Sertad4, Rpusd4,
C2ORF72, Nodal, Nkrf, Lipt2, Esyt1, Traf7, Rnaseh2c, Fndc8, Esrrb, Lhfpl3, Glrx3, Rnf222, Pals1, Chrac1, Pnma5, Agrn, Sdhaf3, Sec24a, Prg3, Mitd1, Or1n2, Angpt4, Ppef1, Setx, Them4,
Nbeal2, Nr5a1, Pld1, Bbs5, Stx17, Slc16a12, Atp8b1, Asb14, Zfp276, Tff3, C1ORF159, Kcna3, Dmp1, Hao1, Ttf2, Higd1c, Slc23a3, Fam78b, Rnf111, Nhlh1, ZNF275, F9, Ttn, Disp1, Mif,
Bpifb1, Ppl, Il22ra1, Prss42, Ifng, Retsat, Glt6d1, Tinf2, Hexd, Nsun4, Crygs, Fan1, Napsa, OR2T8, Il1rap, Srpx, Atp7b, Tmtc3, Tbx21, Mrpl35, Mrm1, Clrn3, P2rx5, Yars1, Rab30,
Asb1, Sgo1, Neurl2, Ggct, Cldn12, Ccdc158, Ebag9, Cort, Dtd1, Fam174a, Tmem61, Spsb1, Zcchc17, Slc39a13, Kntc1, Spaca4, Urod, C4ORF19, Nbas, Foxj3, Mix23, Ghr, Fam163a, Spsb2, Phospho2,
Dok7, Med31, Gtf2a1l, Gp2, Tmem192, Rhoj, Ino80c, Pcdhb1, Ppm1a, Rraga, Slc7a13, Tubgcp3, Cabp4, Tektl1, Bicd1, Barhl1, Blmh, Il20, Galntl5, Pnkp, Tex12, Dguok, Bpifa2, Yes1, Tmem208,
Xrra1, Npas1, Il20ra, Mrpl9, Mospd3, Glb1, Erc1, Lrrc69, Tmem207, Exosc4, Pgm3, Tnfsf13b, Orai1, Gjb3, Mmp12, Gphn, Tshr, Nanos3, Arid3a, Nit2, Rpgrip1l, Dcp1b, Nox3, Tmem165, Clec5a,
Rnd1, Catsper2, Osgin2, Cd83, Noto, C6ORF118, Paqr5, Sco1, Adamts6, KIAA1324L, Zfp112, Klf1, Spata22, Zic3, Kbtbd3, Lrit2, Zcrb1, Slc40a1, Reg3a, Crip3, Onecut1, Crppa, UTP14C, Ndufaf2, Mul1,
Impg1, Jak3, Ints4, Tysnd1, Recql5, Ube2v2, Cldn17, Usp39, Cdr2, Ddx3x, S100a9, Dnajc25, Plod2, Pnliprp1, Amtn, Ddr1, Upf2, Coq7, Parva, Polr2b, Cdnf, C2cd2, Nkpd1, Ermp1, Brca2,
Tonsl, Prkdc, C14ORF119, Scn9a, Pkd2l1, Isca2, Ccdc18, Csgalnact2, Snrpd3, Tpcn2, Trim7, Plekhf2, Tmem62, Fyttd1, Ypel5, Kif3a, Lamtor2, Borcs5, Dennd2c, Cdc50b, Crybg2, Svopl, Txnrd1, Pex13, Cpxm1,
Myh14, Mcf2, Vsx2, Zscan29, Gstm1, Armcx6, Krt16, Kdm5d, ZNF454, Abhd10, Eppk1, Batf, Wee1, Nudt21, Agpat3, Phox2a, Rp1, Mnx1, Ttc9c, Plcxd3, Efcab5, Mid1, Plac8, Rnd2, OR13C8,
Chaf1a

Down-regulated or lower (300):
Adgrg6, Marchf1, Rpl27, Gpx7, Gpx6, Spam1, Egln3, P2ry6, Rtp2, Grik4, Bik, C14ORF79, C8g, Arhgap30, Mov10, Dennd10, Zfp667, Dytn, Ffar2, Ovca2, Tesk2, Vwa3b, Htr6, Cav3, Islr, Neurl3,
Ephx3, Kcnh6, Rnf2, B4galt4, Tm9sf1, Cdc20, Mei4, Hbegf, Zfp354a, Cxcr1, Scara5, Tagln2, Mpz, Pdcd1lg2, Nppc, Prdx6, Gmeb2, Asb17, Aqr, Plekhf1, Bhmt, Mettl22, Ggt1, Tnfaip8, CYP3A7,
Gnmt, Itga8, Pla2g3, Mcoln2, Pcdhga7, Nek11, Lap3, Atp2c2, Gpbp1, Crygb, Dcxr, Ang, Pkn2, CMTM2, F10, Retn, Xkr8, Unc5c, Igfals, Uhrf1, Fam20a, Dpt, Hdc, Morn2, Fkbp10,
Slc39a8, Slc17a4, Kcnk5, Lum, Fmo2, Faim, Klf8, Smyd1, Cd200r1, Lrrk2, Krt1, Rbp3, Cox7a1, Zic1, Vamp7, Ppef2, Rilp, Pbld1, Cd177, Rbbp8, Ccr8, Kcne5, Ticam1, Emcn, Nhlrc3,
Pou1f1, Pdzrn3, Wdsub1, Xrcc4, Kcng3, Itk, Calhm4, Hrh2, C1ORF162, Odad4, Rad51ap1, Slc22a16, Lox, Il36b, Ppp1r42, C2ORF82, Lsm2, Cimap1c, Zpld1, Fscn3, Lrrc30, Il18, Tas2r142-ps5, Mthfs, Arl13a,
C15ORF43, Wfdc8, Ctdsp1, Cbx2, Eya1, Atp5mc1, Spag8, Eno4, C1qtnf3, Itgb3bp, Trpm1, Fmo5, Tram1, Tmem221, Zbtb37, APOBEC3B, Mpzl2, Ano7, Abca12, Zic4, C11ORF68, Tmem114, OR7C1, Mtbp, Arg1,
Sqor, Hes5, Clec4a2, Serpina7, Nalcn, Plscr1, Dydc1, OR1S1, G6pc2, Or10a2, Sdc4, Rnf213, Atp6v0d2, Adgrf2, Izumo1, Pah, Egfl6, Haus7, C4ORF47, Las1l, Itgal, C9ORF117, Pde6a, CXORF21, Slc22a6,
Slc4a5, Ccdc7a, Lect2, Derl2, Mmp14, Ankrd2, Il5, ZNF705A, Chrna10, Cenpe, Mkrn1, Plac8l1, Eef2kmt, Aplf, Zfp467, Ankrd22, Nipal2, Tmem181a, Lrrc40, Adam20, Or9a2, Slc9a3, Sec61a1, Dpyd, Pnp,
Serpinb9, Zfp608, Zdhhc6, Baiap2l1, Abhd16b, Map7d3, Reg3g, Gdf3, Pard6g, Hlf, Lrrc42, Gdf2, Sult1b1, OR1I1, Mab21l3, Igfn1, Gp6, Syngr4, Nkd1, Cyb5rl, Cldn6, Ramp1, Slamf9, Ifit1bl2, Amacr,
Slc7a11, Taf12, CALML5, Commd1, Cacna1s, Nrk, Tnfaip8l1, Mylip, Gpr33, Plek, Wfdc9, Hoxc12, Dpep1, Tmem202, Oip5, Il6, Trdn, Nat8b-ps, Dppa2, Acss3, Cpa1, Habp2, Angpt1, Tinagl1, Osmr,
Mtx1, Zfp638, Uqcrq, Tmem196, Calml4, Il23a, Il13ra1, Bspry, Slc16a7, Lpar5, ZNF778, Tnfrsf11b, Cdk20, C6ORF15, Rnase4, Serpina10, Tpsg1, Plcb2, Plpp2, St14, Hs1bp3, Gin1, Pla2g10, Cd36, Ndp,
Nrap, Fcrl1, Cldn19, Tcp11l2, C7ORF31, Cxcl17, Inpp1, Ca13, Susd5, Rnf169, Acbd7, Or51d1, Fmo1, Amotl2, Nadsyn1, Necap2, Cplx4, Tmem144, Mpp3, Wipf1, Gstcd, Kmo, Ccdc57, Ldlrad3

Gene list: r2 part of nucleus subcoeruleus
